Organism: Saccharomyces cerevisiae
Source: YeastEnrichr library GO Biological Process 2018
Set type: genes annotated to a Gene Ontology biological process

Genes (22):
DOG1, DOG2, FBP1, FBP26, GAL2, GAL3, GAL4, GAL80, GLK1, HXK1, HXK2, PGM1, PGM2, RBH2, RBS1, RGT1, SEC53, SOR1, SOR2, STD1, YHR210C, YNR071C

Set: hexose metabolic process (GO:0019318)
